Organism: Homo sapiens
Source: Gene Ontology annotations
Aspect: biological process
Evidence codes: IMP mutant phenotype; ISS sequence or structural similarity

Genes annotated directly (3):
- SMAD6 (SMAD family member 6): involved in, IMP PMID:9436979
- SMAD2 (SMAD family member 2): involved in, IMP PMID:9436979
- CXXC4 (CXXC finger protein 4): involved in, ISS

GO term: zygotic specification of dorsal/ventral axis
The specification of the dorsal/ventral axis of the embryo, through the products of genes expressed in the zygote.
Identifier: GO:0007352
Parent terms: is a embryonic axis specification; is a dorsal/ventral axis specification
